Factor: pzg (putzig) (part 2 of 2)
Species: Drosophila melanogaster
Database: GTRD 18.06
Method: at least one ChIP-seq meta-cluster of the factor in the promoter, -1000 to +100 bp from the transcription start site

Bound genes, continued:
FBgn0259979, FBgn0260441, FBgn0261014, FBgn0261353, FBgn0261381, FBgn0262511, FBgn0263039, FBgn0263740, FBgn0263755, FBgn0264751, FBgn0264816, FBgn0265182, FBgn0265189, FBgn0265190, FBgn0265193, FBgn0265434, FBgn0265988, FBgn0266421, FBgn0266452, FBgn0267727, FBgn0267912, FBgn0285962, fbl, Fbl6, Fbw5,
Fbxl4, FBXO11, Fcp1, Fdh, fdl, Fdx1, Fdx2, FeCH, Fem-1, Fen1, feo, Fer3, Fgop2, fh, Fib, Fibp, Fic, fidipidine, Fign, Fim, Fip1, fipi, Fis1, Fit1, Fit2,
Fitm, Fkbp12, Fkbp39, Fkbp59, fl(2)d, Flacc, Flad1, FLASH, flfl, fliI, fln, Flo2, flr, flw, Fmr1, fmt, Fnta, foi, form3, FoxK, Fpgs1, Fpps, fra, fray, frc,
FRG1, frj, Frl, frtz, fry, fs(1)h, fs(1)K10, fs(1)N, fs(1)Yb, Fs(2)Ket, fs(2)ltoPP43, fsd, Fsn, ftz-f1, fu, FucT6, FucTB, Fur1, fwd, fwe, fws, fy, fz3, fz4, fzr,
fzy, g, G9a, GAA1, Gabat, GABPI, galectin, Galk, galla-1, galla-2, Galphai, Galphao, Galphaq, Galphas, Galt, GalT1, gammaCOP, gammaSnap1, gammaSnap2, gammaTub23C, gammaTub37C, GAPcenA, Gapdh1, GAPsec, Gapvd1,
Gar1, garz, Gas41, Gasz, GatA, GATAd, GatB, GatC, gb, gbb, Gbeta5, Gbeta76C, GC1, GCC185, GCC88, GckIII, gcl, Gclc, Gclm, Gcn2, Gcna, GCS1, GCS2alpha, GCS2beta, Gdap1,
Gdap2, Gdh, Gdi, gdl, gdl-ORF39, Ge-1, gek, Gem2, Gem3, geminin, Gen, Gfat2, gfzf, Gga, Ggamma1, Ggt-1, ghi, gig, GIIIspla2, Gint3, Gip, Girdin, gish, Git, Gk1,
Gk2, gkt, GLaz, GlcAT-I, GlcAT-S, GlcT, Gle1, glec, Glg1, Gli, GlnRS, glo, Glo1, Glos, glu, GluProRS, Glyat, Glyp, GlyRS, Glys, GM130, Gmap, Gmd, Gmer, GMF,
Gmppb, GNBP3, Gnf1, Gnpat, Gnptab, gnu, gny, goe, gol, Golgin104, Golgin245, Golgin84, Golgin97, Gorab, Gos28, Got1, Got2, Gp150, Gp210, Gp93, Gpat4, Gpdh1, Gpdh3, GPHR, gpp,
Gprk1, Gprk2, Gr61a, Gr63a, Gr97a, Graf, GramD1B, Grasp65, grau, Grip, Grip128, Grip163, Grip71, Grip75, Grip84, Grip91, grnd, gro, grp, Grp170, grsm, Grx1, Grx3, Grx5, Gs1l,
Gsc, GstE13, GstE14, GstO1, GstO2, GstT1, GstT2, Gtpx, gudu, Gug, gukh, gus, gw, gwl, GXIVsPLA2, Gyc76C, Gyf, gzl, H, Hacd1, Hacd2, Hacl, Hakai, hang, Hap40,
Hasp, Haspin, Hat1, hay, HBS1, Hcf, Hcs, hd, HDAC1, HDAC3, HDAC4, HDAC6, HEATR2, hebe, Hecw, heix, Hel25E, Hel89B, Helz, Hem, HemK1, HemK2, Hen1, hep, heph,
her, HERC2, Herc4, Herp, Hers, Hexim, hfp, hfw, Hgsnat, Hibch, Hil, Hinfp, HINT1, HIP, HIP-R, Hip1, Hip14, Hipk, HIPP1, Hira, His2Av, His3.3A, His3.3B, His4r, HisCl1,
HisRS, hiw, HLH4C, Hmbs, Hmgcl, Hmgcr, Hmgs, Hml, Hmr, Hmt-1, Hmt4-20, Hmu, Hnf4, hng1, hng2, HnRNP-K, Ho, hob, holn1, homer, hook, hop, Hou, how, HP1b,
HP1c, HP1D3csd, HP4, HP5, Hpf1, Hph, hpo, hppy, Hpr1, hpRNA:CR18854, hpRNA:CR32205, hpRNA:CR32207, hpRNA:CR33940, HPS1, HPS4, Hr39, Hr78, Hr96, Hrb27C, Hrb87F, Hrb98DE, Hrd3, hrg, hrm, Hrs,
Hs2st, Hs6st, Hsc20, Hsc70-3, Hsc70-4, Hsc70-5, Hsdl2, Hsepi, Hsf, Hsl, Hsp110, Hsp60A, Hsp68, Hsp83, HSPBAP1, HSPC300, htk, HtrA2, hts, htt, Hus1-like, HUWE1, Hyccin, hyd, Hydr1,
Hydr2, Hyls1, hyx, hzg, I-2, Ibf1, Ibf2, IBIN, ICA69, Ice1, Ice2, icln, Icmt, ida, idc, Ide, Idh, Idh3a, Idh3b, Idi, if, ifc, Ifrd1, IFT43, IFT52,
IFT57, ihog, IKKbeta, IKKepsilon, IleRS, Ilk, imd, Iml1, Impbeta11, inaE, inc, Incenp, indra, Indy, Ing3, Ing5, Ino80, INPP5E, InR, IntS1, IntS10, IntS11, IntS12, IntS14, IntS2,
IntS4, IntS6, IntS8, IntS9, Invadolysin, Inx5, Ip259, Ip6k, IPIP, Ipk1, Ipk2, iPLA2-VIA, Ipo9, Ipp, Ir31a, Ir60b, Ir60e, Ir76a, Irbp, Irbp18, Irc, Ire1, Irp-1A, Irp-1B, Iru,
IscU, Isha, Ist1, Iswi, ItgaPS5, Itgbn, Itpr, jagn, janA, janB, jar, Jarid2, Jasper, jb, jet, JhI-21, jigr1, JIL-1, jing, JMJD4, JMJD5, JMJD6, JMJD7, Jon25Bi, Jon65Ai,
Josd, jp, Jra, jub, jumu, Jupiter, jvl, Jwa, Kap-alpha1, Kap-alpha3, Kap3, kappaB-Ras, Karybeta3, Kat60, kat80, kay, kcc, KdelR, Kdm2, Kdm3, Kdm4A, Kdm4B, Kdm5, kdn, Kdsr,
Keap1, Kebab, kel, ken, kermit, key, Khc, Khc-73, kibra, Kif3C, kin17, kipf, kis, kkv, klar, Klc, KLHL18, Klp10A, Klp31E, Klp64D, Klp67A, Klp68D, Klp98A, Kmn1, Kmn2,
ko, koi, Kots, Kpc1, Kpc2, Kr-h2, kra, kri, krimp, Krn, KrT95D, krz, ksh, ksr, kst, kto, Ku80, Kua, kud, kug, kuk, Kul, kune, kuz, Kyat,
kz, l(1)10Bb, l(1)G0004, l(1)G0020, l(1)G0289, l(1)G0320, l(2)05287, l(2)05714, l(2)09851, l(2)10685, l(2)34Fd, l(2)37Bb, l(2)dtl, l(2)gd1, l(2)k01209, l(2)k05819, l(2)k09022, l(2)k09848, l(2)k09913, l(2)k10201, l(2)k14505, l(2)SH0834, l(3)04053, l(3)05822, l(3)07882,
l(3)72Dn, l(3)73Ah, l(3)76BDm, l(3)87Df, l(3)mbt, l(3)psg2, L2HGDH, La, Lac, lace, Lam, Lamp1, Lamtor1, Lamtor2, Lamtor3, Lamtor4, Lamtor5, LanB1, LanB2, lap, Lap1, Lar, lark, larp, Larp4B,
Larp7, Las, Lasp, lbk, LBR, Lcp9, Ldaf1, ldbr, lds, Leash, lectin-22C, lectin-24Db, lectin-28C, lectin-33A, Lerp, Letm1, LeuRS, LeuRS-m, levy, lgs, Lhr, lic, lig, lili, lilli,
LIMK1, lin, lin-52, Lint-1, Lint-O, Liprin-alpha, Liprin-beta, Lipt1, Lipt2, Lis-1, Lk6, Lkb1, lmgA, lmgB, Lmpt, lncRNA:CR32027, lncRNA:CR32218, lncRNA:CR32368, lncRNA:CR32582, lncRNA:CR33963, lncRNA:CR41257, lncRNA:CR42549, lncRNA:CR42646, lncRNA:CR42657, lncRNA:CR42861,
lncRNA:CR42862, lncRNA:CR43130, lncRNA:CR43144, lncRNA:CR43148, lncRNA:CR43242, lncRNA:CR43256, lncRNA:CR43363, lncRNA:CR43496, lncRNA:CR43650, lncRNA:CR43685, lncRNA:CR43686, lncRNA:CR43765, lncRNA:CR43808, lncRNA:CR43830, lncRNA:CR43857, lncRNA:CR43918, lncRNA:CR43958, lncRNA:CR43967, lncRNA:CR43989, lncRNA:CR43995, lncRNA:CR44068, lncRNA:CR44078, lncRNA:CR44092, lncRNA:CR44103, lncRNA:CR44127,
lncRNA:CR44209, lncRNA:CR44218, lncRNA:CR44274, lncRNA:CR44285, lncRNA:CR44294, lncRNA:CR44299, lncRNA:CR44316, lncRNA:CR44318, lncRNA:CR44384, lncRNA:CR44392, lncRNA:CR44415, lncRNA:CR44417, lncRNA:CR44440, lncRNA:CR44441, lncRNA:CR44458, lncRNA:CR44463, lncRNA:CR44517, lncRNA:CR44518, lncRNA:CR44536, lncRNA:CR44556, lncRNA:CR44712, lncRNA:CR44759, lncRNA:CR44784, lncRNA:CR44809, lncRNA:CR44814,
lncRNA:CR44826, lncRNA:CR44833, lncRNA:CR44889, lncRNA:CR44895, lncRNA:CR44966, lncRNA:CR44994, lncRNA:CR45039, lncRNA:CR45181, lncRNA:CR45187, lncRNA:CR45201, lncRNA:CR45212, lncRNA:CR45215, lncRNA:CR45221, lncRNA:CR45297, lncRNA:CR45298, lncRNA:CR45321, lncRNA:CR45433, lncRNA:CR45444, lncRNA:CR45463, lncRNA:CR45471, lncRNA:CR45472, lncRNA:CR45473, lncRNA:CR45474, lncRNA:CR45475, lncRNA:CR45478,
lncRNA:CR45517, lncRNA:CR45530, lncRNA:CR45618, lncRNA:CR45632, lncRNA:CR45660, lncRNA:CR45670, lncRNA:CR45717, lncRNA:CR45939, lncRNA:CR45973, lncRNA:CR46064, lncRNA:CR46085, lncRNA:CR46119, lncRNA:CR46148, lncRNA:CR46257, lncRNA:CR46258, lncRNA:CR46268, lncRNA:flam, lncRNA:Hsromega, lncRNA:roX1, lncRNA:roX2, Lnk, Lnpk, loco, loj, lok,
lolal, Lon, loqs, lost, LPCAT, Lpin, Lpt, lqf, lqfR, Lrch, LRP1, Lrp4, Lrpprc2, LRR, Lrr47, Lrrk, Lsd-1, LSm-4, LSm1, Lsm10, Lsm11, Lsm12a, LSm3, LSm7, lsn,
Lst8, lt, Ltn1, LTV1, lute, lva, lwr, LysRS, Lztr1, m-cup, M1BP, M6, mAcon1, Mad, Mad1, mad2, Madm, mael, maf-S, Maf1, MAGE, Magi, mago, MagR, magu,
mahe, mahj, mal, mam, MAN1, Manf, Map205, Map60, MAPk-Ak2, Mapmodulin, Marc, Marcal1, Marf, Marf1, mars, mask, Mat1, Mat89Ba, mats, Mau2, Max, mbc, MBD-like, MBD-R2, mbf1,
mbm, mbo, Mbs, mbt, Mccc1, Mccc2, Mcm10, Mcm2, Mcm3, Mcm5, Mcm6, Mcm7, Mco4, MCPH1, Mcr, MCTS1, MCU, Mdh1, Mdh2, mdlc, mdu, mdy, me31B, Med, MED1,
MED10, MED11, MED14, MED15, MED16, MED17, MED18, MED19, MED20, MED21, MED22, MED23, MED24, MED25, MED26, MED27, MED28, MED30, MED31, MED4, MED6, MED7, MED8, MED9, Mef2,
mEFG1, mEFTs, Megf8, mei-217, mei-218, mei-38, mei-41, mei-9, mei-P22, mei-P26, mei-S332, mei-W68, Meics, meigo, Mekk1, Meltrin, Membrin, Men-b, MEP-1, Mer, Mesh1, MESK2, MESR4, MESR6, Met,
MetRS, MetRS-m, Mettl14, Mettl2, Mettl3, Mettl4, Mettl5, mew, Mfap1, Mfe2, mfrn, MFS10, MFS15, MFS16, MFS17, MFS18, MFS3, Mgat1, Mgat2, Mgat3, Mgat4a, mge, mgr, Mgtor, mh,
Mhcl, mi, Mi-2, mia, mib1, mib2, Mic26-27, Mical, MICAL-like, MICU1, MICU3, mIF3, Miga, milt, mim, Mink, mino, mio, mip120, mip130, mip40, Mipp2, mir-1008, mir-11182, mir-2496,
mir-2501, mir-303, mir-308, mir-318, mir-3641, mir-3643, mir-3645, mir-4910, mir-4911, mir-4912, mir-4918, mir-4942, mir-4949, mir-4968, mir-4974, mir-4980, mir-8, mir-9384, mir-966, mir-982, mir-994, mir-995, Miro, Mis12, Mitf,
Mitofilin, mkg-p, Mkk4, Mkp, MKP-4, Mkrn1, Mks1, Mlc-c, mld, mldr, mle, Mlf, Mlh1, MME1, Mms19, mms4, mmy, Mnat9, mnb, MnM, Mnn1, Mnt, Mo25, Mob2, Mob3,
Mob4, Moca-cyp, Mocs1, Mocs2A, Mocs2B, mod, mod(mdg4), modSP, Moe, mof, moi, Mondo, mop, mor, mora, morgue, Mos, Mov10, Mpc1, Mpcp2, Mpp6, Mppe, Mps1, Mpv17, mr,
mre11, mRF1, MRG15, MrgBP, Mrgn1, mri, mrj, Mrm2, mrn, mRNA-cap, MRP, mRpL1, mRpL10, mRpL11, mRpL12, mRpL13, mRpL14, mRpL15, mRpL16, mRpL17, mRpL18, mRpL19, mRpL2, mRpL20, mRpL21,
mRpL22, mRpL28, mRpL3, mRpL30, mRpL32, mRpL33, mRpL34, mRpL35, mRpL36, mRpL37, mRpL38, mRpL39, mRpL4, mRpL40, mRpL41, mRpL42, mRpL43, mRpL44, mRpL45, mRpL47, mRpL48, mRpL49, mRpL50, mRpL51, mRpL52,
mRpL53, mRpL54, mRpL55, mRpL9, mRpS11, mRpS14, mRpS16, mRpS17, mRpS18A, mRpS18B, mRpS18C, mRpS21, mRpS22, mRpS23, mRpS24, mRpS25, mRpS26, mRpS28, mRpS29, mRpS30, mRpS31, mRpS33, mRpS34, mRpS35, mRpS6,
mRpS7, mRpS9, Mrtf, mrva, ms(3)K81, msb1l, MSBP, msd1, msd5, Msh6, msi, msk, msl-1, msl-2, msl-3, msn, Msp300, msps, mst, Mst36Fa, Mst85C, Mt2, MTA1-like, Mtap, Mtch,
mtd, mtDNA-helicase, mTerf3, mTerf5, MTF-1, mtgo, mth, mthl1, mthl14, mthl15, mthl2, mthl3, mthl7, Mtl, mtm, Mtmr6, mTor, Mtp, Mtpalpha, MTPAP, Mtpbeta, Mtr3, Mtr4, mts, mtsh,
mtSSB, mTTF, mu2, mub, muc, mud, Mul1, Mulk, Mur2B, mura, mus101, mus201, mus301, mus304, mus312, mus81, muskelin, mute, Muted, Mvb12, Mvd, Mvk, Mvl, mxc, mxt,
Myb, Mybbp1A, myd, Myd88, myo, Myo31DF, Myo61F, Myo95E, MYPT-75D, mys, Myt1, N, Naa15-16, Naa20A, Naa30A, Naa35, Naa40, Naa60, Naa80, Nab2, Nacalpha, nAChRbeta3, NaCP60E, Nadk1a, Nadk1b,
Nadk2, Nadsyn, Nagk, Nak, nan, nanos, NANS, Nap1, NaPi-III, Naprt, Nasp, NAT1, Naus, Naxd, Naxe, Nazo, Nbr, nbs, NC2alpha, NC2beta, Nca, ncd, nclb, ncm, Ncoa6,
Nct, ND-13A, ND-13B, ND-15, ND-18, ND-19, ND-20, ND-23, ND-24, ND-30, ND-39, ND-42, ND-49, ND-51, ND-75, ND-ACP, ND-AGGG, ND-ASHI, ND-B12, ND-B14, ND-B14.5A, ND-B14.5B, ND-B14.7, ND-B15, ND-B16.6,
ND-B17, ND-B17.2, ND-B18, ND-B22, ND-B8, ND-MLRQ, ND-MNLL, ND-MWFE, ND-PDSW, ND-SGDH, Ndae1, Ndc1, Ndc80, Ndf, Ndfip, NdufA3, NdufV3, neb, Neb-cGP, Nedd4, Nedd8, nej, Nelf-A, NELF-B, Nelf-E,
Nemp, nemy, Neos, Nep1, Nep7, Nepl8, nero, nes, nesd, neur, Neurl4, Nf-YA, Nf-YB, Nf-YC, Nf1, NFAT, Nhe2, Nhe3, NHP2, Nin, ninaB, ninaG, NiPp1, Nipped-A, Nipped-B,
Nipsnap, NitFhit, nito, NKAIN, Nle, Nlp, nmd, Nmd3, Nmda1, Nmdmc, nmdyn-D6, nmdyn-D7, Nmnat, nmo, Nmt, Nnf1a, Nnf1b, Nnk, Nnp-1, NO66, Noc1, Noc2, Noc3, nocte, nod,
noi, nolo, nom, Non1, Non2, Non3, nonA, nonA-l, nonC, Nop10, Nop17l, Nop56, Nop60B, nopo, Nopp140, norpA, not, Not1, Not10, Not11, Not3, NP15.6, Npc1a, Npc2a, Npc2e,
Nph, Npl4, Nprl2, Nprl3, Nrd1, Nrg, nrv2, Nrx-1, Nrx-IV, Ns1, Ns2, Ns3, Ns4, NSD, Nse1, Nse4, Nsf2, nsl1, nSMase, nst, Nsun2, Nt5a, Nt5b, Nt5c, Ntan1,
ntc, Ntf-2, Ntf-2r, Nthl1, Ntmt, NTPase, NtR, Nuak, Nubp1, Nubp2, Nubpl, NUCB1, nudC, nudE, nuf, Nuf2, Nufip, Nulp1, numb, Nup107, Nup133, Nup153, Nup154, Nup160, Nup188,
Nup205, Nup214, Nup35, Nup358, Nup37, Nup43, Nup44A, Nup50, Nup54, Nup58, Nup62, Nup75, Nup93-1, Nup93-2, Nup98-96, Nurf-38, nwk, Nxf3, Nxt1, O-fut1, oaf, Oatp30B, obe, Obp47b, Obp93a,
ocm, Ocrl, Oda, Odj, Oga, Ogdh, Ogg1, ohgt, okr, omd, Opa1, Opbp, opm, or, Or67b, Orai, orb, orb2, Orc2, Orc3, Orc4, Orc5, Orc6, Orcokinin, orion,
ORMDL, Orp8, osa, Osbp, Oseg1, osi, osp, Ost48, OstDelta, Ostgamma, Ote, ova, ovo, ox, OXA1L, Oxp, oxt, oys, p, p115, p120ctn, p23, p24-1, P32, p38a,
p38b, p47, p53, P58IPK, P5CDh1, P5cr, P5cr-2, pAbp, Pabp2, pad, Paf-AHalpha, pain, Paip1, Paip2, Pak, Pak3, Pal1, pall, pan, PAN2, PAN3, Panx, papi, PAPLA1, Papss,
Papst2, par-1, par-6, Parg, Paris, park, Parp1, parvin, pasha, pasi1, pasi2, Pask, Past1, Pat1, Patj, Patr-1, Patronin, Patsas, pav, Pax, Pbgs, pbl, Pbp45, Pbp49, Pbp95,
Pc, Pcd, Pcf11, pch2, PCID2, Pcif1, Pcl, pcm, Pcmt, PCNA, PCNA2, pcs, pcx, Pcyt1, PDCD-5, Pdcd4, Pde11, Pde9, Pdha, Pdhb, Pdk, Pdp, Pdp1, pds5, Pdss2,
Pdxk, PDZ-GEF, pea, Pect, Pef, PEK, pen-2, peng, Pep, Pex1, Pex10, Pex11ab, Pex11c, Pex12, Pex13, Pex14, Pex16, Pex19, Pex2, Pex3, Pex5, Pex6, Pez, Pfas, Pfdn1,
Pfdn2, Pfdn4, Pfdn5, Pfdn6, Pfk, Pfrx, Pgam5, Pgant1, Pgant35A, Pgant5, Pgant6, Pgant7, PGAP1, PGAP3, PGAP5, pgc, Pgd, Pgi, Pgk, Pgls, Pglym78, Pgm2a, PGRP-LD, PGRP-LE, PGS1,
Phae1, Phb1, Phb2, PheRS-m, Phf5a, Phf7, PhKgamma, Phm, pho, phol, phr, phr6-4, Phs, phtf, PI31, Pi3K21B, Pi3K68D, Pi3K92E, Pi4KIIalpha, Pi4KIIIalpha, pic, PICK1, pico, pie, Piezo,
Pif1, Pif1A, Pif1B, PIG-A, PIG-B, PIG-C, PIG-F, PIG-G, PIG-H, PIG-K, PIG-L, PIG-M, PIG-N, PIG-O, PIG-P, PIG-Q, PIG-T, PIG-U, PIG-V, PIG-Wa, PIG-Wb, PIG-X, PIG-Z, pigeon, pigs,
Pih1D1, pim, Pink1, Pino, pinta, PIP4K, pippin, pira, Pis, Pisd, pit, pita, Pits, Pitslre, piwi, pix, Pka-C1, Pka-C3, Pka-R1, Pka-R2, pkaap, Pkc98E, Pkn, Plap, Plc21C,
PLCXD, Pldn, Plekhm1, PlexA, PlexB, Pli, pll, Plod, Plp, plu, plx, Plzf, PMCA, Pmi, Pmm2, PMP34, Pms2, Pmvk, pn, Pngl, PNKP, Pnn, PNPase, pns, pnut,
Poc1, pod1, poe, Pof, PolA1, PolA2, PolD1, PolD3, POLDIP2, PolE1, PolE2, PolE4, PolG1, PolG2, PolH, PolI, polo, PolQ, Polr1A, Polr1B, Polr1C, Polr1D, Polr1E, Polr1H, Polr2A,
Polr2B, Polr2C, Polr2D, Polr2E, Polr2F, Polr2G, Polr2H, Polr2I, Polr2J, Polr2K, Polr2L, Polr2M, Polr3A, Polr3B, Polr3D, Polr3E, Polr3F, Polr3G, Polr3H, Polr3I, Polr3K, PolrMT, polybromo, PolZ1, PolZ2,
Pomp, pon, pont, Pop1, Pop2, Pop4, Pop5, porin, POSH, Pp1-87B, Pp1alpha-96A, Pp2A-29B, Pp2B-14D, Pp2C1, Pp4-19C, ppan, Ppat-Dpck, Ppcdc, Ppcs, PpD3, ppk29, ppk5, ppl, PPO3, Ppox,
PPP1R15, PPP4R2r, pps, Ppt1, Ppt2, PpV, pr, prage, PRAS40, Prat, PrBP, prd1, pre-mod(mdg4)-AA, pre-mod(mdg4)-AB, pre-mod(mdg4)-AD, pre-mod(mdg4)-AE, pre-mod(mdg4)-B, pre-mod(mdg4)-C, pre-mod(mdg4)-E, pre-mod(mdg4)-G, pre-mod(mdg4)-H, pre-mod(mdg4)-I, pre-mod(mdg4)-J, pre-mod(mdg4)-K, pre-mod(mdg4)-L,
pre-mod(mdg4)-N, pre-mod(mdg4)-O, pre-mod(mdg4)-P, pre-mod(mdg4)-T, pre-mod(mdg4)-U, pre-mod(mdg4)-V, pre-mod(mdg4)-W, pre-mod(mdg4)-X, pre-mod(mdg4)-Y, pre-mod(mdg4)-Z, prel, Prestin, prg, Prim2, primo-1, PRL-1, prod, promL, ProRS-m, Prosalpha2, Prosalpha3, Prosalpha4, Prosalpha5, Prosalpha6, Prosalpha7,
Prosap, Prosbeta1, Prosbeta2, Prosbeta2R2, Prosbeta3, Prosbeta4, Prosbeta5, Prosbeta6, Prosbeta7, Prp16, Prp18, Prp19, Prp3, Prp31, Prp38, Prp39, Prp40, Prp4k, Prp5, Prp6, Prp8, Prtl99C, prtp, Prx2, Prx3,
Prx4, Prx5, Prx6a, Psa, Psf1, Psf2, Psf3, Psi, psidin, PSMG1, Psn, psq, pst, Pstk, Pten, pths, Ptip, PTP-ER, Ptp10D, Ptp4E, Ptp52F, Ptp61F, Ptp69D, Ptpa, Ptpmeg,
PTPMT1, puc, puf, pug, pum, puml, Pur-alpha, Pus1, Pus10, Pus7, put, Pvr, px, pyd, pygo, PyK, Pym, Pyroxd1, pyx, pzg, QIL1, qin, qkr54B, qkr58E-1, qkr58E-2,
qkr58E-3, qless, qm, qsm, Qsox1, qtc, r, r-l, r2d2, Rab1, Rab10, Rab11, Rab14, Rab18, Rab19, Rab2, Rab21, Rab23, Rab26, Rab27, Rab3-GAP, Rab30, Rab32, Rab35, Rab39,
Rab3GAP1, Rab4, Rab40, Rab5, Rab6, Rab7, Rab8, Rabex-5, RabGGTa, RabGGTb, RabX1, RabX6, Rac1, Rack1, Rad1, Rad17, Rad23, rad50, Rad51D, Rad60, Rae1, Raf, RAF2, RagA-B, RagC-D,
Rai1, Rala, RalGPS, Ran, Ranbp16, Ranbp21, RanBP3, RanBPM, RanGAP, ranshi, Rap1, Rap2l, raptor, ras, Ras64B, Ras85D, RasGAP1, raskol, rasp, Rassf, RASSF8, Ravus, raw, rb, Rb97D,
Rbbp5, Rbcn-3A, Rbcn-3B, Rbf, Rbf2, Rbfox1, Rbm13, Rbp1, Rbp1-like, Rbpn-5, Rbsn-5, Rca1, Rcc1, Rcd-1, Rcd1, Rcd2, Rcd4, Rcd5, rdgA, rdgBbeta, rdx, rec, Reck, RecQ4, RecQ5,
red, ReepA, ReepB, Reepl1, ref(2)P, Ref1, REG, Reg-2, Regnase-1, regucalcin, Rel, Remo, rempA, Reps, rept, REPTOR, REPTOR-BP, retm, Rev1, RfC3, RfC38, RFeSP, Rfk, Rfx, rg,
Rga, Rgk1, rgr, Rh4, Rhau, rhea, Rheb, rhi, rho-4, rho-7, Rho1, RhoBTB, RhoGAP100F, RhoGAP15B, RhoGAP16F, RhoGAP19D, RhoGAP1A, RhoGAP54D, RhoGAP5A, RhoGAP68F, RhoGAP71E, RhoGAP92B, RhoGAP93B, RhoGAPp190, RhoGDI,
RhoGEF3, RhoGEF4, RhoU, Rhp, Ric, RIC-3, ric8a, Rich, rictor, Rif1, rig, Rilpl, Rim2, rin, Rint1, RIOK1, RIOK2, Rip11, Ripalpha, rl, Rlb1, Rlip, RluA-2, Rm62, Rme-8,
RN-tre, RNASEK, RNaseX25, RNaseZ, Rnb, Rnf11, Rnf146, RNF220, rngo, rnh1, rno, Rnp4F, RnpS1, RnrL, RnrS, ro, robo1, Roc1a, Roc2, rod, Roe1, rogdi, roh, Rok, Root,
Rop, roq, Ror, row, Rox8, RPA1, Rpe, Rph, Rpi, rpk, RpL10, RpL10Ab, RpL11, RpL12, RpL13, RpL13A, RpL14, RpL15, RpL17, RpL18, RpL18A, RpL19, RpL21, RpL22, RpL23,
RpL23A, RpL24, RpL24-like, RpL26, RpL27, RpL27A, RpL28, RpL29, RpL3, RpL30, RpL31, RpL32, RpL34a, RpL34b, RpL35, RpL35A, RpL36, RpL36A, RpL37-1, RpL37A, RpL38, RpL39, RpL4, RpL40, RpL41,
RpL5, RpL6, RpL7, RpL7-like, RpL7A, RpL8, RpL9, RpLP0, RpLP0-like, RpLP1, RpLP2, Rpn1, Rpn10, Rpn11, Rpn12, Rpn13, Rpn2, Rpn3, Rpn5, Rpn6, Rpn7, Rpn8, Rpn9, Rpp14a, Rpp20,
Rpp21, Rpp25, Rpp30, RpS10a, RpS10b, RpS11, RpS13, RpS14a, RpS14b, RpS15, RpS15Aa, RpS15Ab, RpS16, RpS17, RpS18, RpS19a, RpS19b, RpS2, RpS20, RpS21, RpS23, RpS24, RpS25, RpS26, RpS27,
RpS27A, RpS28a, RpS28b, RpS29, RpS3, RpS30, RpS3A, RpS4, RpS5a, RpS6, RpS7, RpS8, RpS9, Rpt1, Rpt2, Rpt3, Rpt3R, Rpt4, Rpt5, Rpt6, Rpt6R, Rrp1, Rrp4, Rrp40, Rrp42,
Rrp45, Rrp46, Rrp47, Rrp5, Rrp6, Rs1, Rsf1, Rsph1, rswl, Rtc1, RtcB, Rtel1, rtet, Rtf1, RtGEF, Rtnl1, Rtnl2, rtv, Rubicon, rudhira, rumi, rump, rush, rut, rux,
RYBP, S, S1P, S2P, S6k, S6kII, S6KL, SA1, Sac1, Saf-B, Saf6, Sam-S, SamDC, Samtor, Sans, Sap-r, Sap130, Sap30, Sap47, Sar1, Sara, Sas-4, Sas-6, Sas10, sau,
sav, sax, Saysd1, sba, Sbat, sbb, Sbds, Sbf, sbm, sbr, Sc2, SC35, scaf6, SCaMC, Scamp, SCAP, SCAR, scaRNA:MeU5-C46, scaRNA:MeU5-G38, scat, SCCRO, SCCRO3, SCCRO4, Sce, sced,
scf, Scgalpha, Scgbeta, Schip1, schlank, Scm, scny, SCOT, Scox, ScpX, scra, scramb1, scramb2, scrib, Scsalpha1, ScsbetaA, ScsbetaG, scu, sd, Sdc, SdhA, Sdhaf3, SdhB, SdhBL, SdhC,
SdhD, sds22, Sec10, Sec13, Sec15, Sec16, Sec20, Sec22, Sec23, Sec24AB, Sec24CD, Sec31, Sec5, Sec6, Sec61alpha, Sec61beta, Sec61gamma, Sec63, Sec71, Sec8, Secp43, SecS, sei, Seipin, sel,
SelG, SelR, SelT, Sem1, Sema1a, Sema1b, Sema2a, senju, Septin1, Septin2, Septin4, Septin5, SERCA, Serinc, SerRS, SerT, sesB, Set, Set1, Set2, Set8, Setd3, Setx, sev, SF1,
SF2, Sf3a1, Sf3a2, Sf3b1, Sf3b2, Sf3b3, Sf3b6, sfl, Sfmbt, Sfp24F, Sfp26Ad, Sfxn2, Sgf11, Sgf29, sgg, sgl, sgll, Sgs3, Sgt, Sgt1, Sh3beta, SH3PX1, shams, Shark, Shawn,
Shc, shg, shi, Shmt, shop, shot, shrb, shtd, shu, shv, sicily, sick, side-VII, sigmar, Sik3, Sil1, sima, simj, Sin1, Sin3A, sina, sinu, sip1, sip2, sip3,
Sirt1, Sirt2, Sirt4, Sirt6, Sirt7, Sirup, siz, Sk2, skd, Ski6, SKIP, Skp2, SkpA, SkpB, sktl, sky, sl, Slbp, Slc25A46a, Sld5, sle, slgA, Slh, sli, Slik,
slim, Slimp, Slip1, SLIRP1, SLIRP2, sll, Slmap, slmb, slmo, slo, sloth1, sloth2, slpr, Slu7, slv, slx1, smash, SmB, SMC1, SMC2, SMC3, SMC5, SMC6, SmD1, SmD2,
SmD3, SmE, SmF, smg, Smg5, Smg6, smid, Smn, smo, Smox, Sms, SMSr, Smu1, Smurf, Smyd3, Smyd4-1, Smyd4-4, Smyd5, snama, Snap24, Snap29, Snapin, sncRNA:204, sncRNA:641, sncRNA:649,
sncRNA:CR43603, snf, SNF4Agamma, Snm1, sno, Snoo, snoRNA:229, snoRNA:291, snoRNA:2R:9445205, snoRNA:2R:9445410, snoRNA:gcl-a, snoRNA:Irbp-a, snoRNA:M, snoRNA:Me18S-A1576, snoRNA:Me18S-A469, snoRNA:Me18S-C1096, snoRNA:Me18S-C1366, snoRNA:Me18S-C1831, snoRNA:Me18S-C419, snoRNA:Me18S-G1620, snoRNA:Me28S-A2113, snoRNA:Me28S-A774a, snoRNA:Me28S-A774b, snoRNA:Me28S-C2645a, snoRNA:Me28S-C2645b,
snoRNA:Me28S-C2645c, snoRNA:Me28S-C3227a, snoRNA:Me28S-C3227b, snoRNA:Me28S-G2173, snoRNA:Me28S-G3081a, snoRNA:Me28S-G3253, snoRNA:Me28S-G3255a, snoRNA:Me28S-G980, snoRNA:Me28S-U1848, snoRNA:Me28S-U2134a, snoRNA:Me28S-U2134b, snoRNA:Me28S-U3344a, snoRNA:MeU6-A47, snoRNA:Or-aca2, snoRNA:Or-aca5, snoRNA:Or-CD11a, snoRNA:Or-CD11b, snoRNA:Or-CD11c, snoRNA:Or-CD8, snoRNA:Psi18S-1086, snoRNA:Psi18S-1275, snoRNA:Psi18S-1295, snoRNA:Psi18S-920, snoRNA:Psi18S-996, snoRNA:Psi28S-1153,
snoRNA:Psi28S-1175a, snoRNA:Psi28S-1232, snoRNA:Psi28S-2442a, snoRNA:Psi28S-2444, snoRNA:Psi28S-2626, snoRNA:Psi28S-2648, snoRNA:Psi28S-2949, snoRNA:SC35-b, snoRNA:U14:30Ea, snoRNA:U49:66Da, snoRNA:U49:66Db, Snp, Snr1, Snrk, snRNA:U5:35D, snRNP-U1-70K, snRNP-U1-C, SNRPG, Snup, Snx1, Snx16, Snx17, Snx21, Snx27, Snx3,
Snx6, snz, Socs16D, Socs36E, Socs44A, Sod1, Sod2, sofe, sol, solo, Son, sordd1, Sos, Sou, sowah, Sox102F, SoYb, sp3, spag, spartin, spas, Spase12, Spase22-23, Spase25, Spc105R,
Spc25, spd-2, spdi, SpdS, Spec2, spel1, spen, Spf30, Spf45, spg, Spg7, spi, spict, spidey, spin, Spindly, spirit, Sply, Spn, spn-A, spn-B, spn-D, spn-E, Spn27A, Spn55B,
Spn77Bb, Spn88Ea, Spn88Eb, SPoCk, spoon, Spp, SppL, Spps, Spred, Sps1, Sps2, Spt, Spt-I, Spt20, Spt3, spt4, Spt5, Spt6, Spt7, Sptz, Spx, sqd, sqh, Sqor, squ,
sra, Sras, Src42A, Src64B, SREBP, Srg3, srl, Srlp, Srp14, Srp19, Srp54, Srp54k, Srp68, Srp72, Srp9, SrpRalpha, Srrm1, Srrm234, Srx, Sry-alpha, Sry-beta, Sry-delta, Ssadh, Ssb-c31a, Ssdp,
Sse, ssh, Ssl1, ssp, ssp2, ssp3, SsRbeta, Ssrp, sstn, Ssu72, ssx, sta, stac, stai, Stam, Start1, stas, Stat92E, stau, stc, stck, ste24a, step, sti, stil,
Stim, Sting, Stip1, stl, Stlk, stmA, Stoml2, strat, Strip, Strump, Stt3B, STUB1, sturkopf, stwl, stx, Su(dx), su(f), Su(fu), Su(H), su(Hw), Su(P), su(sable), Su(Tpl), Su(var)2-10, Su(var)2-HP2,
Su(var)205, Su(var)3-3, Su(var)3-7, su(w[a]), Su(z)12, sub, subdued, sug, Sugb, Sulf1, Sumo, sun, sunn, superdeath, Sur-8, Surf1, Surf4, Surf6, sut1, SuUR, Suv3, Svil, svr, sw, swa,
swaPsi, SWIP, Swip-1, swm, sws, Sws1, Swt1, sxc, Sxl, Syb, syd, Sym, Syn2, Synd, Syngr, Synj, Sys1, Syt14, Syx13, Syx16, Syx17, Syx18, Syx1A, Syx5, Syx6,
Syx7, T3dh, T48, Tab2, tacc, Taf1, Taf10, Taf10b, Taf11, Taf12, Taf13, TAF1B, TAF1C-like, Taf2, Taf3, Taf4, Taf5, Taf6, Taf7, Taf8, Taf9, tai, Tailor, Tak1, Taldo,
tamo, Tango10, Tango11, Tango14, Tango2, Tango4, Tango5, Tango6, Tango9, tank, tant, Tao, Tap42, tapas, Tapdelta, Targ3, Task7, Tasp1, tay, Taz, Tbc1d15-17, TBC1D16, Tbc1d22, TBC1D23, TBC1D5,
TBC1d7, Tbc1d8-9, Tbca, Tbcb, Tbcc, Tbcd, Tbce, Tbp, TBPH, Tcs1, Tcs3, Tcs4, Tcs5, Tcs6, Tctp, Tdg, Tdrd3, tea, tef, tefu, tej, temp, Ten-a, Tep3, Tes,
tex, TFAM, Tfb1, Tfb4, Tfb5, TfIIA-L, TfIIA-S, TfIIB, TfIIEalpha, TfIIEbeta, TfIIFalpha, TfIIFbeta, TfIIS, Tg, Tgi, tgo, Tgs1, Tgt, TH1, THADA, THG, tHMG1, tHMG2, tho2, thoc5,
thoc6, thoc7, thr, ThrRS, Tif-IA, Tig, Tim10, Tim17b, Tim23, Tim8, Tim9a, Tim9b, timeout, tinc, Tip60, Tis11, tko, tkv, Tlk, Tm1, TM4SF, TM9SF2, TM9SF3, TM9SF4, Tmem131,
Tmem18, Tmem214, TMEM216, Tmem43, Tmem63, Tmep, Tmf, Tmhs, tmod, Tmtc3, Tmtc4, Tmx3, tna, Tnks, Tnpo, Tnpo-SR, toc, tok, Tom20, Tom40, Tom7, Tom70, Tomosyn, Top1, Top2,
Top3alpha, Top3beta, Topors, tor, TORIP, Torsin, tos, tow, TP53INP, Tpc1, Tpi, TpnC73F, TppII, Tpr2, Tpst, Tpt, tra, tra2, Traf6, tral, TRAM, Trap1, Trax, trbd, trbl,
trc, Trc8, trem, Trf, Trf2, Trf4-1, Trf4-2, trio, Trissin, Trl, Trm1, Trm7-32, Trm7-34, Trmt112, Trmt6, Trmt61, tRNA:Ala-AGC-2-8, tRNA:Asp-GTC-1-4, tRNA:Gly-TCC-1-2, tRNA:His-GTG-1-2, tRNA:His-GTG-1-3, tRNA:Leu-CAG-1-1, tRNA:Leu-TAA-2-1, tRNA:Met-CAT-1-1, tRNA:Phe-GAA-1-4,
tRNA:Phe-GAA-1-5, tRNA:Pro-CGG-2-3, tRNA:Ser-TGA-1-1, tRNA:Ser-TGA-2-1, tRNA:Trp-CCA-2-2, tRNA:Trp-CCA-2-4, tRNA:Trp-CCA-2-6, tRNA:Tyr-GTA-1-7, tRNA:Tyr-GTA-1-8, Trp1, Trpgamma, Trpm, TrpRS, TrpRS-m, trr, Trs20, Trs23, Trs31, Trs33, trsn, trus, trx, Trxr1, TrxT, Try29F,
Ts, Tsc1, Tsen15, Tsen2, Tsen34, Tsen54, Tsf2, Tsp, Tsp26A, Tsp39D, Tsp3A, Tsp42Ed, Tsp42Ee, Tsp86D, Tsp96F, Tsp97E, tsr, Tsr1, tsu, Ttc1, Ttc19, Ttc7, Ttd14, tth, Tti1,
TTLL12, TTLL15, TTLL4A, TTLL4B, TTLL5, ttm50, ttv, tty, tub, tud, Tudor-SN, tum, tun, Tusp, tut, twe, tweek, twf, twin, twit, twr, tws, twy, Txl, tyf,
tyn, TyrRS, TyrRS-m, tzn, U2A, U2af38, U2af50, U3-55K, U4-U6-60K, Uba1, Uba2, Uba3, Uba4, Uba5, Ubc10, Ubc2, Ubc4, Ubc6, Ubc7, UbcE2H, UbcE2M, Ube3a, Ube4A, Ube4B, Ubi-p5E,
Ubi-p63E, ubl, UBL3, Ublcp1, Ubqn, Ubr1, Ubr3, Uch, Uch-L5, Uck, Ucp4A, udd, udt, Uev1A, uex, Ufc1, Ufd1, Ufd4, Ufl1, Ufm1, Ufsp1, Ufsp2, Ugalt, Ugt316A1, Ugt35D1,
Ugt36A1, Uhg1, Uhg2, Uhg3, Uhg4, Uhg5, Uhg8, Ulp1, unc, unc-104, Unc-115a, unc-119, unc-13, unc-5, Unc-76, Unc50, uncNacbeta, und, unk, uno, Unr, Upf1, Upf2, upSET, Uqcc1,
UQCR-11, UQCR-14, UQCR-6.4, UQCR-C1, UQCR-C2, UQCR-Q, uri, Urm1, Urod, Uros1, Use1, Usf, ush, usp, Usp1, Usp10, Usp12-46, Usp14, Usp15-31, Usp16-45, Usp2, Usp20-33, Usp30, Usp32, Usp39,
Usp47, Usp5, Usp7, Usp8, Utx, Uxs, Uxt, uzip, ValRS, ValRS-m, Vamp7, Vang, vap, Vap33, vari, vas, Vav, velo, Veneno, vers, Vha100-1, Vha100-2, Vha13, Vha14-1, Vha16-1,
Vha16-5, Vha26, Vha36-1, Vha55, Vha68-1, Vha68-2, VhaAC39-1, VhaAC39-2, VhaAC45, VhaM9.7-a, VhaM9.7-b, VhaM9.7-c, VhaPPA1-1, VhaSFD, Vhl, viaf, vib, vig, vig2, vih, vimar, Vinc, vir, vis, vito,
vlc, Vlet, vls, Vml, vnc, Vps11, Vps13, Vps13B, Vps13D, Vps15, Vps16A, Vps16B, Vps2, Vps20, Vps24, Vps25, Vps26, Vps28, Vps29, Vps33B, Vps35, Vps36, Vps37B, Vps39, Vps4,
Vps45, Vps50, Vps52, Vps53, Vps60, Vps8, vret, Vrp1, vsg, Vsp37A, Vta1, vtd, Vti1a, wac, wake, wal, wap, wapl, WASp, waw, Wbp2, wcd, wcy, wda, wdb,
wde, Wdfy2, wdn, Wdr24, Wdr33, Wdr37, Wdr59, Wdr62, WDR79, Wdr81, Wdr82, Wdr92, wds, wech, Wee1, wek, wfs1, wge, wgn, wkd, wls, wmd, Wnk, woc, wol,
wrd, wrm1, wrm2, WRNexo, Wsck, wts, wuho, wus, Wwox, X11L, x16, Xbp1, Xe7, xit, XNP, Xpac, Xpc, Xpd, XRCC1, Xrcc2, yata, yellow-f2, yem, Yeti, Yip1d1,
yki, YL-1, YME1L, Yod1, Ype, Ypel, yps, yrt, Ythdc1, Ythdf, ytr, z, Z600, Zaf1, ZAP3, Zasp66, ZC3H3, Zcchc7, zda, Zdhhc8, zetaCOP, Zfrp8, Zif, Zip102B, Zip48C,
Zip88E, Zip89B, Zip99C, ZIPIC, Zir, Ziz, Zmynd8, Zn72D, ZnT49B, ZnT63C, ZnT77C, ZnT86D, zpg, Zpr1, zuc, Zwilch, Zyx
